Organism: Homo sapiens
Source: ChEA3 tissue library, skin
Content: genes co-expressed with the factor in samples of this tissue

Co-expressed genes (300):
CTDSP1, MAN2B1, UNC93B1, SBNO2, MGAT1, RELB, C1QTNF1, TBC1D2B, PBXIP1, PLXND1, MXD4, LRP3, DPP7, RIN3, RAPGEF1, SORBS3, NUCB1, ST6GALNAC6, SECTM1, CYBC1, EVA1B, GRINA, MAFK, COL6A2, RARA,
ADGRE5, PLEKHM2, COL6A1, CORO1B, EML3, CTSZ, PPP1R9B, BCL3, PPP1R12C, ADAMTS10, RAB3IL1, NAGLU, SDF4, AEBP1, SLC38A10, SIPA1, ZDHHC1, CST3, ARHGEF1, TSC22D4, NAPA, INF2, ADGRA2, TNFSF12, CD81,
FMNL1, UBXN6, TCIRG1, SUN2, FBXW5, C11orf96, GMIP, C1R, TAMALIN, PIP5K1C, AP2A2, TBC1D17, NFATC4, ABHD17A, PFKL, TSPAN4, PNPLA2, TYK2, FHIP2B, RFTN1, PLEKHO2, ABCA2, ANXA6, TP53I13, AP5Z1,
ZNF358, HIC1, CIC, ARHGAP45, STAT6, ARSA, ABL1, NPEPL1, FBLN2, MRGPRF, PLD3, MRC2, EVL, NFATC1, ABTB1, CNTNAP1, LMF2, LRP1, ARRDC2, SCAMP4, IDUA, CYBA, RNPEPL1, PCDHGC3, RELA,
CLEC11A, OGFR, TMEM175, TBX2, MTSS2, IGFBP4, MAN2B2, TLE5, ADD1, TNFRSF4, PDGFRB, RASA3, BIN1, CTBP1, CTSA, ARAP1, VEGFB, USF2, TECPR1, ZYX, ADAM33, SOD3, MAPKAPK2, SLC39A13, GPSM1,
TRBJ1-4, HDAC7, EMILIN1, CLIP2, HPS1, PIK3CD, GJD3, IL2RB, FERMT3, NUMBL, PLEKHO1, ZNF865, TOM1, IL4I1, PACS1, TBC1D9B, EFEMP2, ANXA11, C1QTNF5, NFKB2, PKD1, FAM89B, SPI1, IL17RA, EVI5L,
OSBPL5, WDTC1, CYB5R3, SCYL1, PTGDS, CORO1A, LTBP3, GNB2, LOXL1, FURIN, CSNK1G2, SFXN3, MAP2K2, GRN, ZBTB47, MGRN1, DMPK, HLA-E, TNS2, HDAC5, FMOD, LRP10, ENG, AP2A1, PGGHG,
RNF166, CHPF2, TNRC18, MAP3K3, ZMIZ2, CBX7, SHISA4, GRK5, ARPC1B, LZTS2, ARHGEF25, KANK2, MAN1B1, EPHX1, LAMB2, BRI3, SCARF2, PODN, CLSTN3, GSDMD, MEF2D, BTBD2, RASAL3, LY6E, GNAI2,
MVP, RAB11B, EHBP1L1, GNA11, ZSWIM8, EVC, MAP1LC3A, SLC4A2, H6PD, NATD1, CAMTA2, BATF, TRIOBP, GRK2, MED16, TMEM240, C1S, USP20, TPCN1, ABHD12, RTN2, PPP6R1, TBC1D10C, PML, G6PD,
COL16A1, SOCS1, SOCS3, MYO9B, INPP5K, PKN1, C1RL, OAF, EMC10, PARP10, RIPOR3, PTPRCAP, PHF1, MYO1G, RAB11FIP3, AKNA, SSBP4, TTC7A, CAVIN3, SGSH, AGPAT2, SEPTIN9, PGLS, ZCCHC24, CORO7,
FKBP8, DAPK3, GAK, EHD1, AKT1, ZNF316, MLLT6, RASGRP2, CCR7, GDPD5, GPAA1, LTB, NR1H2, CD151, EMILIN2, PLCB2, CUEDC1, RAB5C, CDIPT, WAS, TRBJ1-5, OS9, MGAT4B, SIN3B, CENPB,
ATP8B2, MYO1C, PDLIM2, VASN, PIM3, NLGN2, STARD3, ADCY3, NHLRC4, FCGRT, ZBED1, FGD3, TMEM115, TPRA1, CSF1, CD248, MEGF8, TNFRSF1B, TWIST2, CPZ, TMEM250, FAM20C, CD3E, CHD3, GYPC

Transcription factor: ARID5A (AT-rich interaction domain 5A)
